hormone secretion (GO:0046879)
Homo sapiens, miEAA, GO Annotations indirect mature

microRNAs (33):
- hsa-miR-1224-3p
- hsa-miR-125a-3p
- hsa-miR-142-5p
- hsa-miR-150-5p
- hsa-miR-186-3p
- hsa-miR-3065-5p
- hsa-miR-3130-3p
- hsa-miR-3190-5p
- hsa-miR-340-5p
- hsa-miR-3692-5p
- hsa-miR-378a-5p
- hsa-miR-3926
- hsa-miR-3934-5p
- hsa-miR-4731-5p
- hsa-miR-500a-3p
- hsa-miR-500a-5p
- hsa-miR-501-5p
- hsa-miR-5089-5p
- hsa-miR-548av-3p
- hsa-miR-548s
- hsa-miR-5589-5p
- hsa-miR-5590-3p
- hsa-miR-619-5p
- hsa-miR-640
- hsa-miR-6506-5p
- hsa-miR-6765-3p
- hsa-miR-6778-3p
- hsa-miR-6790-3p
- hsa-miR-6804-3p
- hsa-miR-6821-3p
- hsa-miR-7-1-3p
- hsa-miR-7-2-3p
- hsa-miR-764
